# odontogenesis

Organism: Sus scrofa
Source: Gene Ontology annotations
Aspect: biological process
Evidence codes: IEA electronic annotation; ISS sequence or structural similarity

The process whose specific outcome is the progression of a tooth or teeth over time, from formation to the mature structure(s). A tooth is any hard bony, calcareous, or chitinous organ found in the mouth or pharynx of an animal and used in procuring or masticating food.

Genes annotated directly (1):
- INHBA (inhibin subunit beta A): involved in, ISS; IEA

Genes annotated directly: involved in, IEA (15):
A0A8W4FHE4, ACP4, AQP1, AQP5, AXIN2, GAS1, ID3, LAMB1, MSX1, OSR1, PITX2, RHOA, SP6, SSUH2, WNT10A

Further genes annotated to more specific terms (22):
- AMBN (ameloblastin)
- AMELX (amelogenin X-linked)
- AMTN (amelotin)
- ANKH (ANKH inorganic pyrophosphate transport regulator)
- ASCL5 (achaete-scute family bHLH transcription factor 5)
- CFTR (CF transmembrane conductance regulator)
- COL1A1 (collagen type I alpha 1 chain)
- EDA (ectodysplasin A)
- ENAM (enamelin)
- FAM20A (FAM20A golgi associated secretory pathway pseudokinase)
- FAM20C (FAM20C golgi associated secretory pathway kinase)
- FOXC1 (forkhead box C1)
- ITGB6 (integrin subunit beta 6)
- KLK4 (kallikrein related peptidase 4)
- KLK5 (kallikrein related peptidase 5)
- MMP20 (matrix metallopeptidase 20)
- ODAM (odontogenic, ameloblast associated)
- RELT (RELT TNF receptor)
- SERPINE1 (serpin family E member 1)
- SLC24A4 (solute carrier family 24 member 4)
- TSPEAR (thrombospondin type laminin G domain and EAR repeats)
- WNT6 (Wnt family member 6)

Identifier: GO:0042476
Synonyms: odontogeny; odontosis; tooth morphogenesis
Parent terms: is a animal organ morphogenesis
Child terms with annotated genes: tooth mineralization (6); odontogenesis of dentin-containing tooth (20); tooth eruption (1)
